Organism: Homo sapiens
Source: ChEA3 tissue library, heart
Content: genes co-expressed with the factor in samples of this tissue

Co-expressed genes (300):
AC093826.1, AC090154.1, AC004824.1, AC004824.2, CTB-159G17.3, AC007347.1, AC005086.2, CH17-60O17.11, IGHVII-44-2D, AL691477.1, AC073657.1, AL645728.1, AC008759.1, AL132640.1, NECTIN4-AS1, CDH18, FTLP6, AC074019.2, AC131263.1, IDO2, IGHVII-30-43, TMEM145, AL354828.2, IGHVII-20-3, AC004953.1,
TMEM105, RP11-624J6.2, IZUMO2, OLA1P2, AL353898.1, AC073072.1, INTS10, AL023875.1, SFI1, RP4-701O16.5, AC107081.1, GINS3, TOR3A, CA5A, DYDC1, LINC00328-2P, MAPK9, RPS6P20, EML2, MGC2752, TERB1, HERC2P5, HERC2P8, IL12RB1, RP11-648O15.1,
C15orf40, BNIP3P28, CD6, AC010287.1, SNX18P10, GUSBP3, IGHVII-23-1, AC016712.1, AC009060.1, KIAA0586, NSG1, AL365202.1, SLC52A1, CCL5, ANO2, GPR82, ZNF396, RBM22P2, CSF2RA, RP11-1198D22.1, DACT3, TBC1D8B, AC073065.3, RP11-809N15.3, CFAP54,
SNX18P1Y, RP11-44D5.1, BRDT, RP11-346I3.2, MTRNR2L10, RPL7P41, SIDT1, RP13-228J13.6, PM20D1, AC092933.4, AP006285.1, AP006285.2, AC111200.2, SNX18P12, GTF2IP11, OR7D2, TBC1D30, SPIB, CTD-2547L16.3, RP13-228J13.8, RP5-859M6.1, AC012454.4, AC069542.1, SNX18P25, MEFV,
YWHAQP5, HSCB, PNLIPP1, CD22, AC008914.1, SYTL1, RHBG, UPB1, RP11-1113L8.6, RPS12P5, RP11-2I17.1, AL354822.1, ZNF750, MTRNR2L2, BCL2L14, AC073551.1, AL049794.1, PCDHGA6, RP11-531F16.3, PCDHGA8, RPS20P22, ZNF716, IGHVII-28-2, KCNG4, CCDC57,
RP11-229P13.2, PBOV1, RP11-1070B7.3, GVINP1, MOGAT3, PRSS40A, MAP4K1, FUT2, PREX2, SLC47A2, MRPS17P1, CCDC144CP, PCDHGA5, RP11-124D2.7, LRRC57, PCDHGB8P, PGPEP1, INGX, AC017081.1, AC017081.3, KCTD9P1, MTND4P30, AC073333.1, ELOCP33, ST18,
RP11-592H6.3, FCAR, RPL29P25, PCDHGA9, BNIP3P37, PKD1L1, RP5-1198O20.5, CFHR1, RP11-374M1.11, RP11-77H9.1, PPP1R26P1, GLIPR1L2, AC002366.3, RP3-497J21.1, AC105339.1, RP11-887P2.3, TBC1D27P, DOCK9, HSPA4L, OR52B5P, RP11-927P21.9, OR4F13P, RPL18AP3, SAG, AC063976.7,
AC005086.1, HSPE1P11, TMEM212, PSMD10P2, RP11-58E21.1, CTB-134H23.3, IGSF9B, AF111168.1, RP11-333E13.4, FBXL18, RPL12P20, DGKE, CTD-2651B20.5, SLC5A5, NPFFR1, C1orf167, AL136097.1, RP11-169L17.3, ASB3, VWA5B1, PCDHGB2, RP13-198D9.4, TAS2R4, PCDHGB9P, SYNE1,
LYPD5, RPS16P5, RP11-454F8.2, RP11-266I3.1, MTCO1P25, ARL17B, RPL21P122, SLC10A1, RP11-536C10.3, FAM221A, MTCO1P1, ANKRD62, GYG2P1, ZPR1, CLNK, IGKV1OR9-2, PCDHGB1, ICOSLG, NDUFB10P2, CSTL1, RP11-192H23.4, TMEM154, CTB-159G17.4, ATP1A4, FCRL2,
TMEM213, LRMDA, CFAP97D1, FLT1, PRR23C, METTL21A, CCL22, F8, RP13-580B18.1, ARHGAP31, LDHAP2, PCDHGB3, PRRG4, RP11-339B9.1, RP11-632K20.8, HRNR, IZUMO1, RP11-1060J15.3, IGHVII-44-3, XKR9, CREG2, AC018463.4, MTRNR2L1, ST8SIA6, DNAJC5B,
PPP1R8P1, BMP2KL, HINFP, RP11-618N24.1, SLC19A4P, SNX18P9, HES2, CTC-539A10.7, UNGP1, BTBD7P1, ZNF26, CIITA, CEP112, ADGRD2, TRAPPC2, KRTAP9-6, CRX, RP11-34P1.1, DNHD1, ATP5PDP4, MESTP1, RP11-1348G14.1, SPATA31G1, SLC37A2, ABCA6,
MTRNR2L6, RP11-382D8.5, CCR4, PCDHB9, RP11-44F14.1, DNAJB1P1, RPL9P16, VENTXP4, PARP15, FGD5P1, CTD-2245F17.3, RPL7L1P12, FGF22, SLC25A21, ZNF674, HAP1, ZNF208, RP11-47I22.4, GUSBP5, TRMT10B, MTRNR2L13, RP11-397P13.6, ELOA3P, KRT18P15, STX8

Transcription factor: ZNF485 (zinc finger protein 485)
